# GO0043025 neuronal cell body

Organism: Mus musculus
Source: miEAA, miRWalk GO mature

microRNAs (54):
- mmu-miR-425-5p
- mmu-miR-324-5p
- mmu-miR-466h-5p
- mmu-mir-100
- mmu-miR-145a-5p
- mmu-miR-30e-5p
- mmu-miR-676-3p
- mmu-miR-133a-3p
- mmu-miR-1a-3p
- mmu-miR-411-3p
- mmu-let-7b-5p
- mmu-miR-326-3p
- mmu-miR-136-5p
- mmu-miR-470-5p
- mmu-miR-9-5p
- mmu-miR-155-5p
- mmu-miR-134-5p
- mmu-miR-122-5p
- mmu-miR-370-3p
- mmu-miR-181a-5p
- mmu-miR-190a-5p
- mmu-miR-362-5p
- mmu-miR-19b-3p
- mmu-miR-200a-3p
- mmu-miR-758-3p
- mmu-miR-297a-5p
- mmu-miR-15a-5p
- mmu-miR-7b-5p
- mmu-miR-451a
- mmu-miR-205-5p
- mmu-miR-24-3p
- mmu-miR-382-3p
- mmu-miR-29b-1-5p
- mmu-miR-29b-3p
- mmu-miR-298-5p
- mmu-miR-149-5p
- mmu-miR-351-5p
- mmu-miR-449a-5p
- mmu-miR-541-5p
- mmu-miR-301b-3p
- mmu-miR-206-3p
- mmu-miR-127-5p
- mmu-miR-340-5p
- mmu-miR-140-5p
- mmu-miR-22-3p
- mmu-miR-34b-5p
- mmu-miR-26a-5p
- mmu-miR-669b-5p
- mmu-miR-125b-5p
- mmu-miR-324-3p
- mmu-miR-124-3p
- mmu-miR-17-5p
- mmu-miR-503-5p
- mmu-miR-223-3p
